# erythrokeratodermia variabilis et progressiva 5

Organism: Rattus norvegicus
Source: Alliance of Genome Resources disease annotations
Evidence codes: IEA electronic annotation

An erythrokeratodermia variabilis that has material basis in homozygous mutation in the KRT83 gene on chromosome 12q13.

Associated genes (2):
- Krt83 (keratin 83): implicated via orthology, IEA based on KRT83 (Hsa)
- Krt87 (keratin 87): implicated via orthology, IEA based on KRT83 (Hsa)

Identifier: DOID:0080251
Synonyms: EKVP5
Parent terms: is a erythrokeratodermia variabilis; is a autosomal recessive disease
